# POMGNT2

Organism: Homo sapiens
Source: miEAA, miRTarBase mature

microRNAs (3):
hsa-miR-122-5p, hsa-miR-361-5p, hsa-miR-4326
